Organism: Homo sapiens
Source: SFARI Gene (part 1 of 2)

Genes (710):
- SLC7A3: rare single gene mutation; 3 reports
- TSPOAP1: rare single gene mutation; 8 reports
- GALNT13: rare single gene mutation; 6 reports
- MARK1: rare single gene mutation, genetic association; 12 reports
- EXT1 (exostosin glycosyltransferase 1): rare single gene mutation, genetic association; 7 reports
- KCND3: rare single gene mutation, syndromic, genetic association; 15 reports
- CACNA1G: rare single gene mutation, syndromic, genetic association; 34 reports
- HNRNPUL2: rare single gene mutation, syndromic; 4 reports
- PLCB1: rare single gene mutation; 9 reports
- LEP (leptin): rare single gene mutation; 1 reports
- DNAH3: rare single gene mutation; 10 reports
- CEP290: rare single gene mutation, syndromic; 16 reports
- MUC12: rare single gene mutation; 8 reports
- NXPH1: rare single gene mutation; 6 reports
- SLC29A4 (solute carrier family 29 member 4): rare single gene mutation; 2 reports
- PRKDC: rare single gene mutation, syndromic, functional; 9 reports
- RP11-1407O15.2: rare single gene mutation; 1 reports
- KIAA1586: rare single gene mutation; 7 reports
- C4B: rare single gene mutation, genetic association, functional; 6 reports
- AGAP2 (ArfGAP with GTPase domain, ankyrin repeat and PH domain 2): rare single gene mutation; 7 reports
- MSR1: rare single gene mutation; 5 reports
- EP400: rare single gene mutation, functional; 14 reports
- SCAF1: rare single gene mutation; 4 reports
- CD99L2: genetic association; 1 reports
- TNRC6B: rare single gene mutation, syndromic; 22 reports
- ARHGAP32: rare single gene mutation, functional; 12 reports
- MBD6: rare single gene mutation; 3 reports
- KCNS3: rare single gene mutation; 6 reports
- EPHA1: rare single gene mutation; 8 reports
- GNB1L: rare single gene mutation, genetic association; 3 reports
- ZMYND11: rare single gene mutation, syndromic, functional; 20 reports
- SND1: rare single gene mutation, genetic association; 11 reports
- MIB1 (MIB E3 ubiquitin protein ligase 1): rare single gene mutation; 10 reports
- GRIP1: rare single gene mutation; 17 reports
- MEGF10: rare single gene mutation, genetic association; 8 reports
- PCDH9: rare single gene mutation, genetic association, functional; 13 reports
- DENR: rare single gene mutation, functional; 5 reports
- GRID2IP: rare single gene mutation; 5 reports
- CTTNBP2: rare single gene mutation, syndromic, functional; 16 reports
- SLC6A4: rare single gene mutation, genetic association, functional; 31 reports
- NTNG1: rare single gene mutation, syndromic, genetic association; 8 reports
- CADPS (calcium dependent secretion activator): rare single gene mutation, genetic association; 5 reports
- ZNF18: rare single gene mutation; 2 reports
- TECTA: rare single gene mutation; 10 reports
- DIXDC1: rare single gene mutation, functional; 6 reports
- ICA1: rare single gene mutation; 10 reports
- SCP2: rare single gene mutation; 3 reports
- PON1: genetic association; 5 reports
- ADORA2A: genetic association; 7 reports
- SHANK1: rare single gene mutation, genetic association; 21 reports
- GGNBP2: rare single gene mutation; 3 reports
- CA6: rare single gene mutation; 7 reports
- TTN: rare single gene mutation, syndromic; 37 reports
- GAS2: genetic association; 1 reports
- EXOC5: rare single gene mutation; 2 reports
- PEX7: rare single gene mutation, genetic association; 5 reports
- SAMD11: rare single gene mutation; 4 reports
- LRBA: rare single gene mutation; 12 reports
- GPHN: rare single gene mutation; 11 reports
- ANKRD17: rare single gene mutation, syndromic; 8 reports
- ZWILCH: rare single gene mutation; 5 reports
- HNRNPR: rare single gene mutation, syndromic, functional; 8 reports
- NOTCH1: rare single gene mutation, functional; 12 reports
- MYH10: rare single gene mutation; 9 reports
- AGO1: rare single gene mutation; 19 reports
- MUC4: rare single gene mutation; 11 reports
- PCDHA6: rare single gene mutation, genetic association; 4 reports
- SEMA5A: rare single gene mutation, genetic association, functional; 23 reports
- GRM5: rare single gene mutation, genetic association, functional; 12 reports
- MTHFR: rare single gene mutation, syndromic, genetic association, functional; 27 reports
- PPM1D: rare single gene mutation, syndromic; 12 reports
- RBFOX1: rare single gene mutation, genetic association, functional; 46 reports
- HMGN1: genetic association; 1 reports
- KCNJ10: rare single gene mutation, syndromic, genetic association, functional; 16 reports
- MEGF11: rare single gene mutation, functional; 9 reports
- VDR: genetic association, functional; 10 reports
- INPP1: rare single gene mutation, genetic association; 6 reports
- KLF16: rare single gene mutation; 1 reports
- EPC2: rare single gene mutation; 6 reports
- ZNF517: rare single gene mutation; 5 reports
- MET: rare single gene mutation, genetic association, functional; 44 reports
- TM4SF19: rare single gene mutation; 5 reports
- CIB2: rare single gene mutation; 2 reports
- DAPP1: rare single gene mutation; 3 reports
- SEZ6L2: rare single gene mutation, genetic association; 8 reports
- RAB39B: rare single gene mutation, syndromic, functional; 19 reports
- SMAP2: rare single gene mutation, genetic association; 5 reports
- THRA: rare single gene mutation, functional; 5 reports
- RNF135: rare single gene mutation, syndromic, genetic association; 5 reports
- OTX1: rare single gene mutation, genetic association; 4 reports
- ERG: genetic association; 1 reports
- FAT1: rare single gene mutation, functional; 14 reports
- KDM1B: rare single gene mutation; 3 reports
- PHRF1: rare single gene mutation; 5 reports
- ZNF385B: rare single gene mutation, genetic association; 4 reports
- MSANTD2: rare single gene mutation; 2 reports
- GPC4: rare single gene mutation; 3 reports
- NIPA2: rare single gene mutation; 3 reports
- PRPF39: rare single gene mutation; 3 reports
- CADM1: rare single gene mutation; 10 reports
- CCSER1: rare single gene mutation; 4 reports
- LRFN2: rare single gene mutation, genetic association, functional; 7 reports
- ACAP2: rare single gene mutation, functional; 5 reports
- PCDHA2: rare single gene mutation, genetic association; 6 reports
- CYFIP1: rare single gene mutation, genetic association, functional; 26 reports
- PRKCB (protein kinase C beta): rare single gene mutation, genetic association; 8 reports
- DLGAP3: rare single gene mutation, genetic association, functional; 14 reports
- AVPR1B (arginine vasopressin receptor 1B): genetic association, functional; 10 reports
- DPP4: rare single gene mutation, genetic association; 6 reports
- MBD4: rare single gene mutation; 7 reports
- SACS: rare single gene mutation; 11 reports
- SLC9A9: rare single gene mutation, genetic association, functional; 18 reports
- ADA: rare single gene mutation, genetic association; 8 reports
- AGMO: rare single gene mutation, genetic association; 9 reports
- CNKSR2: rare single gene mutation, syndromic, functional; 18 reports
- CACNA2D1: rare single gene mutation, syndromic; 10 reports
- FABP5: rare single gene mutation, functional; 8 reports
- GALNT8: rare single gene mutation; 4 reports
- PCDHA3: rare single gene mutation, genetic association; 5 reports
- CYP11B1: rare single gene mutation, syndromic; 5 reports
- YTHDC2: rare single gene mutation, genetic association; 8 reports
- CNTN6: rare single gene mutation, genetic association; 18 reports
- CAPN12: rare single gene mutation; 9 reports
- ARHGEF10: rare single gene mutation, genetic association, functional; 9 reports
- SYNE1: rare single gene mutation, genetic association; 27 reports
- SYNCRIP: rare single gene mutation, syndromic; 10 reports
- ITPR1: rare single gene mutation; 23 reports
- HLA-DRB1: genetic association; 11 reports
- ZBTB16 (zinc finger and BTB domain containing 16): rare single gene mutation, genetic association, functional; 3 reports
- CNGB3: rare single gene mutation; 8 reports
- ZC3H11A: rare single gene mutation; 4 reports
- USP15: rare single gene mutation; 5 reports
- AMPD1 (adenosine monophosphate deaminase 1): rare single gene mutation, genetic association; 6 reports
- HSD11B1: rare single gene mutation, syndromic; 9 reports
- RIMS3: rare single gene mutation; 4 reports
- ANKS1B: rare single gene mutation, syndromic, functional; 8 reports
- HTR1B: rare single gene mutation, genetic association; 6 reports
- SUPT16H (SPT16 homolog, facilitates chromatin remodeling subunit): rare single gene mutation, syndromic; 11 reports
- CDK16: rare single gene mutation; 3 reports
- SSRP1: rare single gene mutation; 3 reports
- SLITRK5: rare single gene mutation, functional; 10 reports
- ABAT: rare single gene mutation, genetic association; 9 reports
- PCDHA1: rare single gene mutation, syndromic, genetic association; 5 reports
- NRP2: rare single gene mutation, genetic association, functional; 11 reports
- KIF13B: rare single gene mutation; 7 reports
- DYDC2 (DPY30 domain containing 2): ; 1 reports
- CHRNB3: rare single gene mutation; 4 reports
- SOD1: rare single gene mutation, genetic association, functional; 4 reports
- DLG3: rare single gene mutation, functional; 15 reports
- DMXL2: rare single gene mutation; 10 reports
- MAOA: rare single gene mutation, syndromic, genetic association, functional; 23 reports
- NFIB: rare single gene mutation, syndromic; 8 reports
- NLGN1: rare single gene mutation, genetic association, functional; 23 reports
- METTL26: rare single gene mutation; 2 reports
- AKAP9: rare single gene mutation; 11 reports
- NIPA1: rare single gene mutation; 6 reports
- SET: rare single gene mutation, syndromic; 8 reports
- NEGR1: rare single gene mutation, genetic association, functional; 6 reports
- TSPAN7: rare single gene mutation, functional; 11 reports
- HNRNPD: rare single gene mutation, syndromic; 5 reports
- SETDB1: rare single gene mutation; 5 reports
- SPTBN1: rare single gene mutation, syndromic; 16 reports
- CCDC91: rare single gene mutation; 6 reports
- MFRP: rare single gene mutation; 9 reports
- CHRNA7: rare single gene mutation; 18 reports
- UNC79: rare single gene mutation, functional; 10 reports
- KIF1A: rare single gene mutation, syndromic; 19 reports
- MTF1: rare single gene mutation, syndromic, genetic association; 6 reports
- EPPK1 (epiplakin 1): rare single gene mutation; 11 reports
- KAT2B: rare single gene mutation, functional; 8 reports
- PCDHA7: rare single gene mutation, genetic association; 8 reports
- RAB43: rare single gene mutation; 2 reports
- TERB2: rare single gene mutation; 1 reports
- CDH10: rare single gene mutation, genetic association; 11 reports
- SMC3: rare single gene mutation, syndromic; 16 reports
- CELF6 (CUGBP Elav-like family member 6): rare single gene mutation, genetic association; 5 reports
- P2RX5: rare single gene mutation; 6 reports
- MBD3: rare single gene mutation; 4 reports
- PCDHA12: rare single gene mutation, genetic association; 5 reports
- SCFD2: rare single gene mutation; 5 reports
- CLASP1: rare single gene mutation, functional; 6 reports
- SMG6: rare single gene mutation; 5 reports
- MAPK8IP3: rare single gene mutation, syndromic; 11 reports
- CCIN: rare single gene mutation; 2 reports
- TSPAN4: rare single gene mutation; 5 reports
- MAP4K4: rare single gene mutation, syndromic; 2 reports
- SLC22A9: rare single gene mutation; 7 reports
- FBN1: rare single gene mutation, syndromic; 19 reports
- CMPK2: rare single gene mutation; 4 reports
- ASMT: rare single gene mutation, genetic association; 11 reports
- SBF1: rare single gene mutation; 12 reports
- ACHE: rare single gene mutation; 7 reports
- WDFY4: rare single gene mutation; 14 reports
- ELP4: rare single gene mutation, genetic association; 7 reports
- CX3CR1: rare single gene mutation, functional; 4 reports
- KIF14: rare single gene mutation, syndromic; 8 reports
- KIRREL3: rare single gene mutation; 20 reports
- P4HA2: rare single gene mutation; 5 reports
- TBL1X: genetic association; 1 reports
- CCT4: rare single gene mutation; 3 reports
- NUDCD2 (NudC domain containing 2): rare single gene mutation; 4 reports
- TOP3B: rare single gene mutation, genetic association, functional; 10 reports
- CDH8: rare single gene mutation; 13 reports
- OXTR: rare single gene mutation, genetic association, functional; 53 reports
- APBA2: rare single gene mutation; 11 reports
- SCAF4: rare single gene mutation, syndromic; 8 reports
- DPYSL3 (dihydropyrimidinase like 3): rare single gene mutation; 3 reports
- HLA-B: genetic association; 5 reports
- DPYD: rare single gene mutation, syndromic, genetic association; 18 reports
- SLC6A8: rare single gene mutation, syndromic, functional; 28 reports
- PLXNA4: rare single gene mutation, functional; 7 reports
- PDCD1: rare single gene mutation; 4 reports
- LHX2: rare single gene mutation, syndromic; 5 reports
- KCNJ15: rare single gene mutation; 3 reports
- RANBP17: rare single gene mutation; 12 reports
- AGO3: rare single gene mutation; 10 reports
- TSPAN17: rare single gene mutation; 4 reports
- STX1A: rare single gene mutation, genetic association; 7 reports
- HDAC4: rare single gene mutation, syndromic, genetic association; 19 reports
- ROBO2: rare single gene mutation, genetic association, functional; 11 reports
- DOCK4: rare single gene mutation, genetic association, functional; 12 reports
- KCNMA1: rare single gene mutation, syndromic; 34 reports
- HYDIN: rare single gene mutation, genetic association; 6 reports
- TMLHE: rare single gene mutation, genetic association, functional; 11 reports
- HOMER1: rare single gene mutation, functional; 6 reports
- ZNF804A: rare single gene mutation, genetic association, functional; 16 reports
- USP45: rare single gene mutation; 8 reports
- GRIK4: rare single gene mutation, functional; 7 reports
- PIK3CG: rare single gene mutation, genetic association; 5 reports
- MSNP1AS: genetic association, functional; 13 reports
- ILF2: rare single gene mutation; 6 reports
- PRICKLE1: rare single gene mutation, syndromic, functional; 7 reports
- DRD3: rare single gene mutation, genetic association; 9 reports
- CLN8: rare single gene mutation, syndromic; 8 reports
- MBD1: rare single gene mutation; 9 reports
- PDK2: rare single gene mutation; 6 reports
- UNC13A: rare single gene mutation, syndromic; 12 reports
- GABRG3: rare single gene mutation, genetic association; 13 reports
- EIF4E: rare single gene mutation, genetic association, functional; 15 reports
- EXOC6: rare single gene mutation; 3 reports
- TAF4: rare single gene mutation, syndromic; 6 reports
- PCDHA4: rare single gene mutation, genetic association; 6 reports
- GRIK3: rare single gene mutation, genetic association; 7 reports
- SLC24A2: rare single gene mutation; 4 reports
- LILRB2: rare single gene mutation; 4 reports
- ITGB3: rare single gene mutation, genetic association, functional; 23 reports
- GNAS: rare single gene mutation; 10 reports
- MYO16: rare single gene mutation, genetic association; 10 reports
- LEO1: rare single gene mutation; 6 reports
- TBC1D5: rare single gene mutation, genetic association; 11 reports
- PCDHA5: rare single gene mutation, genetic association; 8 reports
- YEATS2: rare single gene mutation, genetic association; 5 reports
- WNK3: rare single gene mutation; 9 reports
- CPZ: rare single gene mutation; 5 reports
- AZGP1: rare single gene mutation; 4 reports
- MDGA2: rare single gene mutation, genetic association; 10 reports
- LRFN5: rare single gene mutation, genetic association, functional; 8 reports
- MYO5C: rare single gene mutation; 6 reports
- GDA: rare single gene mutation, genetic association; 3 reports
- MLANA: rare single gene mutation; 4 reports
- ADCY3: rare single gene mutation; 4 reports
- PCDHA9 (protocadherin alpha 9): rare single gene mutation, genetic association, functional; 5 reports
- SLC1A1: rare single gene mutation, genetic association; 16 reports
- MED23: rare single gene mutation, functional; 5 reports
- DDX53: rare single gene mutation; 7 reports
- BIRC6: rare single gene mutation; 17 reports
- ST7: rare single gene mutation; 4 reports
- CNTN5: rare single gene mutation, genetic association; 11 reports
- PCDHAC2: rare single gene mutation, genetic association; 4 reports
- VASH1: genetic association; 4 reports
- PCDHA8: rare single gene mutation, genetic association; 5 reports
- PCDH11X: rare single gene mutation, genetic association; 5 reports
- CTNNA3: rare single gene mutation, genetic association; 21 reports
- HTR3A (5-hydroxytryptamine receptor 3A): rare single gene mutation, genetic association, functional; 9 reports
- CNTNAP5: rare single gene mutation, genetic association; 16 reports
- TERF2: rare single gene mutation, functional; 8 reports
- CDH22: rare single gene mutation, genetic association; 7 reports
- HIVEP3: rare single gene mutation, genetic association; 13 reports
- REEP3: rare single gene mutation; 3 reports
- KRT26: rare single gene mutation; 5 reports
- DLG1: rare single gene mutation; 6 reports
- TMEM39B: rare single gene mutation; 6 reports
- UNC80 (unc-80 subunit of NALCN channel complex): rare single gene mutation; 13 reports
- SHOX: rare single gene mutation; 3 reports
- ARHGAP5: rare single gene mutation; 8 reports
- PTPRD: rare single gene mutation, genetic association, functional; 14 reports
- LRP2: rare single gene mutation, syndromic, genetic association; 22 reports
- LZTS2: genetic association; 4 reports
- DLX3: rare single gene mutation; 4 reports
- AVPR1A: rare single gene mutation, genetic association, functional; 27 reports
- ZNF827: rare single gene mutation, genetic association; 4 reports
- DOCK8: rare single gene mutation; 13 reports
- PRKAR1B (protein kinase cAMP-dependent type I regulatory subunit beta): rare single gene mutation, syndromic; 9 reports
- ZNF626: rare single gene mutation; 4 reports
- PRODH: rare single gene mutation, syndromic, genetic association; 10 reports
- JMJD1C: rare single gene mutation; 11 reports
- TRPC6: rare single gene mutation, functional; 6 reports
- FBXO40: rare single gene mutation, genetic association; 6 reports
- ELP2: rare single gene mutation, syndromic; 7 reports
- PTBP2: rare single gene mutation, genetic association, functional; 9 reports
- SCN9A: rare single gene mutation; 15 reports
- NUAK1 (NUAK family kinase 1): rare single gene mutation, functional; 6 reports
- HS3ST5: rare single gene mutation, genetic association; 9 reports
- CSNK1E: rare single gene mutation, functional; 9 reports
- CASKIN1: rare single gene mutation, functional; 9 reports
- CDH13: rare single gene mutation; 7 reports
- PBX1: rare single gene mutation; 10 reports
- PTGS2 (prostaglandin-endoperoxide synthase 2): rare single gene mutation, genetic association, functional; 8 reports
- GLO1: rare single gene mutation, genetic association; 10 reports
- ITSN1: rare single gene mutation, syndromic, genetic association; 11 reports
- SLC7A5: rare single gene mutation, functional; 6 reports
- RBBP5: rare single gene mutation, functional; 5 reports
- LAMB1: rare single gene mutation, genetic association; 12 reports
- SPP2: rare single gene mutation; 4 reports
- BRCA2: rare single gene mutation; 10 reports
- GUCY1A2: rare single gene mutation, genetic association; 4 reports
- RAB11FIP5: rare single gene mutation, functional; 6 reports
- RASSF5: rare single gene mutation, genetic association; 4 reports
- GABBR2: rare single gene mutation, syndromic, functional; 17 reports
- FCRL6: rare single gene mutation; 5 reports
- PPP2R1B: rare single gene mutation; 9 reports
- CACNG2: rare single gene mutation; 6 reports
- DLG2: rare single gene mutation, functional; 17 reports
- CELF2: rare single gene mutation, syndromic, functional; 5 reports
- ESR2: rare single gene mutation, syndromic, genetic association; 9 reports
- SYT17: rare single gene mutation, genetic association; 5 reports
- STYK1: rare single gene mutation, genetic association; 4 reports
- GRK4: rare single gene mutation, functional; 6 reports
- FBXO11: rare single gene mutation, syndromic, functional; 20 reports
- ZMIZ1: rare single gene mutation, syndromic, functional; 14 reports
- PTPRB: rare single gene mutation, genetic association; 7 reports
- HECW2: rare single gene mutation, syndromic; 25 reports
- DNAH17: rare single gene mutation; 11 reports
- APBB1: rare single gene mutation, functional; 5 reports
- DRD1: genetic association, functional; 4 reports
- DNER: rare single gene mutation, genetic association; 3 reports
- CECR2: rare single gene mutation; 3 reports
- UBR5: rare single gene mutation, syndromic; 14 reports
- CUX2: rare single gene mutation, syndromic; 17 reports
- DLL1: rare single gene mutation, syndromic; 6 reports
- NRCAM: rare single gene mutation, genetic association; 6 reports
- TRIM33 (tripartite motif containing 33): rare single gene mutation, genetic association; 2 reports
- MYO1E: rare single gene mutation; 7 reports
- HLA-A: genetic association; 10 reports
- ATP10A: rare single gene mutation, genetic association, functional; 11 reports
- GPX1: rare single gene mutation, genetic association; 6 reports
- DLX2: genetic association; 11 reports
- LRRC1: rare single gene mutation, genetic association; 7 reports
- DPP3: rare single gene mutation; 4 reports
- USP7: rare single gene mutation, syndromic, functional; 18 reports
- SLC25A27: genetic association; 1 reports
- MCPH1: rare single gene mutation; 21 reports
- CYLC2: rare single gene mutation; 4 reports
- PRUNE2 (prune homolog 2 with BCH domain): rare single gene mutation, syndromic; 12 reports
- HNRNPK: rare single gene mutation, syndromic; 14 reports
- SNX5: rare single gene mutation; 6 reports
- CEP135: rare single gene mutation, syndromic; 9 reports
- DVL3: rare single gene mutation, functional; 6 reports

Gene set: Autism risk genes, SFARI score 2
